KRTAP12-3 (Homo sapiens): relations recorded in MSigDB transcription factor motif sets

KRTAP12-3 has its expression controlled by FOXF2.